Gene list: SNU175
Species: Homo sapiens
Database: Harmonizome dataset CCLE Cell Line Gene Mutation Profiles
Description: cell line derived from large_intestine (Cancer Cell Line Encyclopedia)
Set type: cell line
Association: gene-cell line associations by mutation of gene in cell line
Measurement: gene mutation by hybrid capture sequencing

Genes (561):
AAK1, ABCC3, ABCC4, ABI1, ABL2, ACACA, ACACB, ACSL6, ACVR2A, ACVRL1, ADAM28, ADAM29, ADAMTS18, ADAMTS2, ADGRB1, ADGRG4, AFF3, AFF4, AGAP2-AS1, AIFM1, AKAP12, AKAP6, AKAP9, AKT1, AKT3,
ALK, ALPK1, ALPK2, ALS2, AMER1, ANAPC5, APC, AR, ARFGEF1, ARHGAP26, ARHGAP29, ARHGDIB, ARHGEF10, ARHGEF12, ARID1A, ARNT, ASPH, ATP10A, ATR, AURKC, AXIN1, AXIN2, AXL, BAG4, BAX,
BCL2L11, BCL6, BCL9, BLM, BMP4, BMPR1B, BMPR2, BNIP3, BRCA2, BRD2, BRD3, BRD4, BRIP1, BTG1, BUB1, CACNB2, CAD, CAMK1G, CAMKK1, CARD10, CARD11, CASK, CASP10, CASP7, CBFA2T3,
CBFB, CBL, CCL4, CCNB1IP1, CD40LG, CDC25C, CDC42BPG, CDC5L, CDC73, CDK12, CDK17, CDK19, CDK8, CDKL2, CERT1, CFI, CHD8, CHD9, CHEK1, CHL1, CIC, CIITA, CLK1, CLK3, CLTC,
CLTCL1, CNTN6, COL14A1, COL18A1, COL3A1, COPS5, CPAMD8, CREB1, CREB3L2, CREBBP, CSF1R, CSMD3, CSNK1A1L, CTBP1, CTBP2, CTNNB1, CYFIP1, DAB1, DBN1, DCLK1, DDR1, DDX10, DFFB, DICER1, DIP2C,
DLC1, DLL1, DNAH8, DOCK3, DPYD, DST, DTX1, DVL1, DYRK1B, DYRK4, EDNRA, EGF, EGFR, EIF2AK4, EIF4A1, EIF4B, EIF4G1, ELAVL1, ELF4, ELK1, EPHA2, EPHA4, EPHA6, EPHA7, EPHA8,
EPHB4, EPS15, ERBB4, ERCC2, ERCC3, ERCC5, ERCC6, ERLIN2, ERN1, ETV1, ETV4, EXT1, EXT2, F8, FANCA, FANCB, FANCC, FANCD2, FANCE, FANCL, FASN, FBN1, FBN2, FBXO43, FBXW7,
FES, FGF19, FGF2, FGFR2, FGFR3, FGFR4, FLI1, FLNA, FLNB, FLNC, FLT4, FN1, FNBP1, FOS, GATA2, GCNT2, GLG1, GLI2, GMPS, GNAS, GPHN, GRIA3, GRIK1, GRK1, GRK2,
GRK6, GRK7, GSK3A, GUCY1A2, GUCY2C, GUCY2D, GUCY2F, HASPIN, HCK, HDAC1, HDAC2, HDAC3, HDAC4, HDAC6, HDLBP, HECW1, HEPH, HERC2, HGF, HIF1A, HIPK2, HLF, HMMR, HNF1A, HNF1B,
HNRNPA2B1, HOXD10, HOXD11, HSP90AB1, HSP90B1, HSPB8, IDH1, IDH2, IFNG, IGF1R, IGFBP5, IKBKE, IL18BP, IL1B, IL1RN, IL21R, ILK, INHBA, INPP4B, INSRR, IRAK4, IRS1, ISG15, ITGA7, ITGB1,
ITGB4, ITPR1, ITPR2, JARID2, JAZF1, KAT6A, KAT6B, KDM5A, KIAA1549, KIT, KLK7, KMT2C, KNL1, KRAS, KSR1, LATS2, LCP1, LDHA, LDLR, LETM2, LIFR, LMNA, LMTK2, LMTK3, LPP,
LRP2, LRRC2, LRRC7, LRRK2, MALT1, MAML1, MAP2K1, MAP2K3, MAP2K6, MAP3K1, MAP3K13, MAP3K14, MAP3K4, MAP3K5, MAP3K9, MAP4K3, MAP4K5, MAPK13, MAPK7, MAPKBP1, MAST1, MAST2, MAST3, MCF2, MCM3AP,
MCM4, MECOM, MLLT10, MLLT3, MMP2, MOK, MOS, MPL, MSH2, MSH3, MSH6, MSN, MTCL1, MTMR11, MTOR, MTUS2, MYCN, MYH1, MYH10, MYH11, MYLK, N4BP2, NACA, NAV3, NBN,
NCAM1, NCAPD3, NCOA1, NCOA3, NEDD8, NEK1, NEK3, NEK5, NEK6, NEK9, NEXMIF, NFATC1, NIM1K, NIN, NIPBL, NLK, NOS3, NOTCH3, NOTCH4, NPAP1, NPAT, NPM1, NPR1, NR1H2, NR1H3,
NR4A3, NRK, NSD2, NSD3, NUAK1, NUDT10, NUP133, NUP210, NUP214, NUP98, NYNRIN, OBSCN, OLFM4, OMD, OR2L13, OSR1, P2RX7, P4HB, PATZ1, PAX3, PAX5, PAXIP1, PCM1, PDCD1, PDCD11,
PDE4DIP, PDGFA, PDGFRA, PDK2, PEX5L, PHIP, PHKG2, PI4KA, PIK3C2A, PIK3C2B, PIK3C3, PIK3CG, PIK3R1, PIK3R4, PIKFYVE, PIP5K1B, PIP5K1C, PKHD1, PKN1, PLAG1, PLCB2, PLCG2, PML, PMS2, POMK,
PORCN, POU5F1, PREX2, PRKACG, PRKCB, PRKCD, PRKCH, PRKDC, PSEN1, PSKH1, PTCH1, PTCH2, PTEN, PTGS2, PTPN22, PTPRD, PTPRT, PXN, RAB15, RAD50, RANBP17, RAPGEF2, RASA3, RASGRF1, RASGRF2,
RB1, RBBP8, RBL1, RBPJ, RECQL4, RELA, RET, RGL1, RHPN2, RIF1, RIMS2, RIPK3, RNASEL, ROBO2, ROCK1, ROCK2, ROR2, RPL22, RPN1, RPS6KA2, RPS6KA5, RPS6KA6, RPS6KC1, RRM2, RUNX1T1,
RXRA, SACS, SCARA5, SCD5, SCYL3, SDCCAG8, SEPTIN3, SERPINB1, SERPINB4, SETDB1, SGK1, SGK3, SHC1, SHH, SKIL, SLC22A3, SLC29A1, SLC6A8, SLCO4A1, SMAD2, SMAD3, SMAD4, SMAD7, SMARCA4, SMARCB1,
SMG1, SORL1, SOST, SOX10, SP110, SPEN, SPTAN1, SS18, STARD3, STAT1, STAT5A, STAT6, STK10, STK17A, STK31, STK32A, STK38, SULF1, SULF2, SUZ12, TAL2, TAOK1, TBCK, TBK1, TCERG1L,
TEC, TERT, TESK1, TET1, TEX14, TFPT, TG, TGFB3, TGFBR1, TIE1, TLK1, TLN1, TLX3, TMEM123, TMEM74, TMPO, TNFRSF10B, TNFRSF11B, TNFRSF17, TNIK, TNK2, TNKS2, TNN, TNRC6B, TOP2A,
TP63, TPR, TRIO, TRIP11, TRPS1, TRRAP, TSC1, TSC2, TSSK2, TSSK6, TTK, TTL, TTN, TXK, UBE2O, UBR5, ULK2, UNC13C, UNC79, VEGFC, VPS13B, WAS, WEE1, WNK1, WNK3,
WNK4, WRN, XIAP, XPA, XPC, YWHAH, ZAP70, ZFYVE9, ZNF276, ZNF423, ZNF608
